Organism: Homo sapiens
Source: Gene Ontology annotations
Aspect: biological process
Evidence codes: IEA electronic annotation; NAS non-traceable author statement

Genes annotated directly (12):
- TRAPPC2L (trafficking protein particle complex subunit 2L): involved in, NAS PMID:27066478
- TRAPPC1 (trafficking protein particle complex subunit 1): involved in, NAS PMID:27066478
- TRAPPC4 (trafficking protein particle complex subunit 4): involved in, NAS PMID:27066478
- TRAPPC10 (trafficking protein particle complex subunit 10): involved in, NAS PMID:27066478
- TRAPPC3 (trafficking protein particle complex subunit 3): involved in, NAS PMID:27066478
- TRAPPC2B (trafficking protein particle complex subunit 2B): involved in, NAS PMID:27066478
- TRAPPC9 (trafficking protein particle complex subunit 9): involved in, NAS PMID:27066478
- AP3D1 (adaptor related protein complex 3 subunit delta 1): involved in, IEA
- TRAPPC6B (trafficking protein particle complex subunit 6B): involved in, NAS PMID:27066478
- TRAPPC5 (trafficking protein particle complex subunit 5): involved in, NAS PMID:27066478
- TRAPPC13 (trafficking protein particle complex subunit 13): involved in, NAS PMID:27066478
- TRAPPC2 (trafficking protein particle complex subunit 2): involved in, NAS PMID:27066478

Complexes and other annotated entities (2):
- TRAPP II complex, TRAPPC2 variant: involved in, NAS PMID:27066478
- TRAPP II complex, TRAPPC2B variant: involved in, NAS PMID:27066478

Further genes annotated to more specific terms (28):
AP3B2 AP3M2 AP3S1 AP3S2 ARFGAP2 ARFGAP3 CSNK1D CUL3 GBF1 KLHL12 LRRK2 MAPK15 MIA3 PDCD6 PEF1 PPP6C PREB SAR1A SAR1B SEC16A TFG TMED10 TMED2 TMED9 TRAPPC11
TRAPPC12 TRAPPC6A TRAPPC8

GO term: vesicle coat assembly
A protein coat is added to the vesicle to form the proper shape of the vesicle and to target the vesicle for transport to its destination.
Identifier: GO:0006901
Synonyms: vesicle coating
Parent terms: is a vesicle organization; part of vesicle budding from membrane
Child terms with annotated genes: synaptic vesicle coating (5); Golgi transport vesicle coating (6); COPII vesicle coat assembly (27)
